Organism: Mus musculus
Source: miEAA, GO Annotations indirect mature

microRNAs (60):
- mmu-miR-101a-3p
- mmu-miR-101b-3p
- mmu-miR-1195
- mmu-miR-124-3p
- mmu-miR-129-5p
- mmu-miR-135a-5p
- mmu-miR-141-3p
- mmu-miR-144-3p
- mmu-miR-149-5p
- mmu-miR-181a-5p
- mmu-miR-182-5p
- mmu-miR-185-5p
- mmu-miR-1b-5p
- mmu-miR-200a-3p
- mmu-miR-203-5p
- mmu-miR-218-5p
- mmu-miR-24-3p
- mmu-miR-297a-5p
- mmu-miR-297b-3p
- mmu-miR-3089-5p
- mmu-miR-324-3p
- mmu-miR-329-3p
- mmu-miR-335-3p
- mmu-miR-340-5p
- mmu-miR-342-3p
- mmu-miR-344d-3p
- mmu-miR-344e-3p
- mmu-miR-34b-5p
- mmu-miR-361-5p
- mmu-miR-362-3p
- mmu-miR-362-5p
- mmu-miR-377-3p
- mmu-miR-410-3p
- mmu-miR-434-3p
- mmu-miR-466a-3p
- mmu-miR-466b-3p
- mmu-miR-466c-3p
- mmu-miR-466d-3p
- mmu-miR-466d-5p
- mmu-miR-466e-3p
- mmu-miR-466f-3p
- mmu-miR-466h-3p
- mmu-miR-466i-3p
- mmu-miR-466i-5p
- mmu-miR-466k
- mmu-miR-466l-5p
- mmu-miR-466m-3p
- mmu-miR-466n-5p
- mmu-miR-466o-3p
- mmu-miR-466p-3p
- mmu-miR-467g
- mmu-miR-5101
- mmu-miR-5113
- mmu-miR-5119
- mmu-miR-541-5p
- mmu-miR-680
- mmu-miR-690
- mmu-miR-758-3p
- mmu-miR-7b-5p
- mmu-miR-9-5p

microRNA set: presynaptic active zone cytoplasmic component (GO:0098831)
